# DITRA

Organism: Homo sapiens
Source: Orphanet rare diseases and associated genes

A rare, genetic, autoinflammatory syndrome with immune deficiency disease characterized by recurrent and severe flares of generalized pustular psoriasis associated with high fever, asthenia, and systemic inflammation, due to IL36R antagonist deficiency. Psoriatic nail changes (e.g. pitting and onychomadesis) and ichthyosis may occasionally be associated.

Associated genes (1):
- IL36RN (interleukin 36 receptor antagonist): disease-causing germline mutation(s) (loss of function), PMID:24131530

Identifier: ORPHA:404546
Parent terms: is a Genetic autoinflammatory syndrome with skin involvement; is a Autoinflammatory syndrome with immune deficiency; is a Rare hereditary autoinflammatory disease; is a Autoinflammatory syndrome with skin involvement; is a Pyogenic autoinflammatory syndrome; is a Pyogenic autoinflammatory syndrome of childhood
